# 5-alpha-Dihydrotestosterone glucuronide

Organism: Homo sapiens
Source: Harmonizome dataset HMDB Metabolites of Enzymes
Set type: metabolite
Association: protein-metabolite associations by manual literature curation
Measurement: association by literature curation

Genes (19):
UGT2A3, UGT1A3, GUSB, UGT1A7, UGT2B17, UGT2B4, UGT2B28, UGT1A6, UGT2B7, UGT1A4, UGT1A10, UGT1A8, UGT2A1, UGT1A5, UGT2B10, UGT1A9, UGT2B11, UGT1A1, UGT2B15

Link: http://www.hmdb.ca/metabolites/HMDB06203
